Motor Cortex-cluster-VIP+ SMOC1+ Layer 1-5 GABAergic Neuron
Homo sapiens, Enrichr library Azimuth 2023

Set type: marker genes of a cell type
Resource: https://azimuth.hubmapconsortium.org/

Genes (9):
CHRNA2, CNR1, GULP1, LRP1B, NPR3, SHISA9, SLC22A3, SMOC1, TAC3
